Organism: Homo sapiens
Source: Harmonizome dataset COMPARTMENTS Text-mining Protein Localization Evidence Scores
Set type: cellular component
Association: protein-cellular component associations from automated text-mining of biomedical literature
Measurement: association by text-mining

Genes (10):
COL7A1, LAMB2, LAMA3, COL17A1, NID1, PLEC, ITGA6, CD79A, LAMB3, DAG1

Gene set: laminin-6 complex
A laminin complex composed of alpha3, beta1 and gamma1 polypeptide chains. (Gene Ontology, GO_0005611)
